Organism: Caenorhabditis elegans
Source: Alliance of Genome Resources curated wild-type expression

Genes expressed here (2):
- egl-18 (Putative transcription factor egl-18): (Nematoda Life Stage, in situ reporter) PMID:11532911
- elt-6 (Transcription factor elt-6): (Nematoda Life Stage, in situ reporter) PMID:11532911

Structure: ABalpapppap
embryonic cell
Identifier: WBbt:0006118
Parent terms: is a apoptotic cell; is a embryonic cell
